Organism: Homo sapiens
Source: miEAA, miRTarBase mature

microRNAs (4):
- hsa-miR-223-5p
- hsa-miR-4798-5p
- hsa-miR-574-5p
- hsa-miR-6867-5p

microRNA set: C3orf35
